ZNF484 (zinc finger protein 484)
Homo sapiens, ChEA3 tissue library, upper GI

Content: genes co-expressed with the factor in samples of this tissue

Co-expressed genes (300):
PCDHGC4, CLDN20, DCAF13P3, TMEM253, CNTF, UTY, LDHAP2, CTA-313A17.3, ZNF75BP, EXOSC3P1, AL513122.1, DDX11L2, CCR9, C9orf43, NLRP10, RP11-428P16.2, RPL12P9, HAUS6P3, FHP1, AGGF1P3, RP11-460N20.4, ETDB, RGPD8, RSL24D1P1, SNX18P14,
AL772307.1, HMGB3P31, RP11-343C2.10, AL022578.1, TMEM97P1, ASCL4, RP11-452D2.1, DDX43P1, SLC22A13, TP53TG3C, XPO6P1, AC007041.2, ACTG1P12, ELK4, ENPP7P11, TNPO1P2, UBASH3A, RPL7P46, KLRC4, AC006486.9, CTD-3105H18.16, GP1BA, RP11-473P24.2, TNPO1P3, RP11-1166P10.1,
RP11-775J23.2, RP11-368J22.2, CH17-264B6.4, WNT6, TAF15, UGT1A8, BRD7P5, RANBP2, RP11-569G9.7, BIVM-ERCC5, DERL3, EIF4A2P3, H4C2, RP11-403N16.5, GNAQP1, ATL2, AC011742.3, MTND2P26, GRAP, OOEP, SACK1B, RP11-287D1.3, TOP2B, RP13-685P2.7, RPL35AP33,
FAR2P4, RC3H2, SNRPGP14, AC000374.1, TBL1Y, ZNF837, RPL21P23, CT45A5, RPL17P20, CT45A10, RPS10-NUDT3, STAG3, RP11-446E24.4, TEAD1, KLHDC10, FEM1B, MAP4K5, RASSF10, COX20P1, AC069368.3, SNX18P24, CHRNG, CASKIN2, CCDC47, AC007560.1,
RP11-668G10.2, ACOX1, RP11-15J10.1, MTND4P32, GAPDHP39, NBAS, RP11-311P8.2, CHCHD2P9, RLIM, AC005943.2, CNOT1, FAM86KP, BIRC6, EIF4G2, UBQLN1, TBPL2, RHOT1P2, IRX4, FAT1, HECTD1, STXBP5L, RP11-369K16.1, RP11-296O14.1, ERAP1, KRT32,
OR6C4, RP11-231C18.3, RPL21P109, CTD-2315A10.2, KIAA0930, RP11-93H12.3, CTC-448F2.3, RP11-451O13.1, RAP1GDS1, RP11-887P2.3, FAM131B, CD200R1L, NXF2, ADAMTS15, AC245015.1, WASL, NCKAP1, RP11-134F2.7, FOXN1, RBM44, DDX3X, PHF8, KRT8P36, KLRG2, RP11-440K22.1,
TNPO1, RNF169, RP11-678D18.1, RP11-570P14.1, CEP57L1P1, USP9Y, TCAF1P1, AC007000.10, HPS6, INMT-MINDY4, DOCK11, RP13-75G22.1, RP11-432F4.2, FAM76A, RAB20, ESPNP, LAMC1, SPDYE11, DENND4C, SPDYE9, SLC22A10, CANX, TAS2R19, H4C5, AFF4,
ZNF727, CDK15, CTDSP2, EVC, KDM7A, TEKT5, ARHGEF12, MED13L, AP004290.1, H4C6, PRKDC, FRAS1, SNX18P3, PCDHGB7, IP6K3, G3BP1, CTSG, CH17-385C13.2, TGFBR2, VDAC1P4, IGSF9B, AZIN1, TMEM102, ATP11B, FBXL14,
DCAF1, PHB2, DYNC1H1, CHD8, KPNA4, RP11-3D23.1, HUWE1, CD40, RP11-435F13.2, RPL4, CTC-260E6.2, IFIH1, VPS13B, EVPLL, RPL13, RP11-83J16.1, UGP2, OPA1, SPDYE10, PCNX1, UTRN, SPTBN1, SETX, AHCTF1, AC003002.4,
DST, COBLL1, NOP56, FBXL22, AC105399.2, UBE3C, DNAJB12, RP3-403A15.5, USP34, ARFGEF2, MACF1, TM2D1, MBOAT1, ANKRD18B, PLCG2, EIF4A1, PCDHGC5, IFRD2, RP11-3K24.3, NTSR1, ZFYVE9, SLC49A4, DLST, ZBTB44, DDB1,
MFSD1, SACK1A, AC108039.1, TRRAP, CDK13, ABHD17B, CICP7, ZNF354B, RP11-575G13.2, UNC13B, SLC22A3, HDLBP, TRIP12, LAMP5, RP11-307N16.6, TAS2R20, ANO7L1, FCHSD2, TAS2R31, LRRC38, HIGD2B, KIF4A, H2AC11, RP1-37M3.8, PACSIN2,
SLC25A52, CCZ1B, RP11-641C17.4, B4GALNT2, ITPR2, H2AC21, H2BC12L, KIF2A, PORCN, CTNNB1, RNF20, CELSR2, RESF1, ADGRG7, MBTPS1, HMGCS1, ETS1, NODAL, FAM199X, HEY1, LTN1, MT3, NPM1P43, AP1G1, LONRF1
